Transcription factor: SNAI3 (snail family transcriptional repressor 3)
Species: Homo sapiens
Database: ChEA3, ARCHS4 co-expression library
Content: the 300 genes whose expression follows the factor's most closely across public RNA-seq samples

Co-expressed genes (300):
SPI1, LSP1, ARRB2, GPSM3, WAS, ITGB2, CYBA, ICAM3, MYO1F, ABTB1, CYTH4, NFAM1, GMIP, EFHD2, RAC2, ARHGAP45, FMNL1, SHKBP1, STK10, HLA-B, ADAM8, RNF166, HLA-C, HLA-E, C5AR1,
CORO1A, LRRC25, S1PR4, CXCR1, LIMD2, OSCAR, ARHGAP30, ZDHHC18, HLA-A, RIN3, RPS6KA1, CEACAM3, SELPLG, HCK, NCF4, PLEKHO2, VASP, FGD3, HCLS1, NCF2, DOK3, R3HDM4, FGR, ADGRE5, LAPTM5,
LILRB3, RARA, FPR1, DPEP2, RGS19, CFP, TGFB1, TNFRSF1B, CXCR2, NCF1C, SH3BP1, MOB3A, RASGRP4, IFITM2, FAM78A, TYROBP, TNFRSF10C, PTPN6, SIGLEC5, RHOG, PLCB2, PILRA, SMAP2, MMP25, RGS14,
NCF1, CCR3, AKNA, ARAP1, PPP1R18, SIPA1, NADK, TCIRG1, CD53, EVI2B, YPEL3, PSTPIP1, FRAT1, GRK2, CSK, SECTM1, ADGRE3, ADGRG3, PIK3CD, NCF1B, ARHGAP4, LILRA2, CCR1, TBC1D10C, SASH3,
FAM157A, ZYX, SIRPB2, PROK2, CD37, GNAI2, FLOT2, LILRA6, ITGAX, GRK6, LFNG, CSF3R, DEF6, ATG16L2, B3GNT8, GLT1D1, IL17RA, PHOSPHO1, RASGRP2, ABI3, ARHGEF1, LCP1, SIRPB1, ALOX5, TFEB,
SELL, GIMAP1-GIMAP5, FRAT2, P2RY13, APBB1IP, PTAFR, TNFRSF14, FPR2, HK3, FFAR2, LITAF, TLR8, KLF2, CCDC88B, MNDA, PARVG, MSRB1, STK40, FCGR3B, CYTH1, LGALS9, THEMIS2, ARHGAP27, XPO6, SUN2,
RASSF5, JAML, WIPF1, ARHGAP25, STAT6, CTSS, SLC12A9, MAN2B1, DYSF, LILRB2, PIK3R5, NBEAL2, ABCA7, HRH2, RASAL3, RAB43, MAP4K1, TMC6, HCG27, TXNIP, SIGLEC9, OAZ1, PRKCD, ITGAM, IL16,
MBOAT7, IFI30, IL10RA, VNN2, NLRC4, IGSF6, IL6R, TWF2, SIGLEC14, MAP3K3, EHBP1L1, INPP5D, ZBTB7B, FCGR3A, KCNAB2, CNPY3, ACAP1, FERMT3, PTPRCAP, TAP1, CD4, CD7, TYK2, SAP25, STXBP2,
AP5B1, TAB1, SBNO2, COTL1, UNC13D, GRN, ZNF467, ADA2, PYCARD, SLC15A3, TIPE2, LILRA5, EMP3, CEBPB, CD300LB, SIRPA, IMPDH1, AOAH, RNF149, ARID5A, ANXA11, STAT5B, PSD4, ITGAL, ABHD17A,
TLR6, CD3E, SLC43A2, SYK, TYMP, MYO9B, LRCH4, MED25, GLIPR2, CORO7, LST1, NRROS, FKBP8, UNC93B1, MYO1G, ELF4, FCGRT, LYN, FGF6, GYPC, RXRA, AQP9, MGAT1, LCP2, WDTC1,
ATP6V0C, BTN3A1, RASSF2, OXER1, CNN2, PPM1M, SLC6A6, TMC8, LRP10, DENND1C, ABCD1P5, PREX1, PTK2B, CRTC2, RASSF3, CD247, APOBEC3A, MAP3K11, OGFR, PLBD1, PRAM1, TRABD, LILRA1, PRF1, DOK1,
CPPED1, ADCY7, FCN1, CBX3P9, CTDSP1, GPBAR1, HDAC10, GIMAP5, IRF1, CHST15, MXD1, CD300A, PRKD2, RBM38, LYL1, SLC45A4, FES, TRAF3IP3, CD68, BCL3, VAV1, NLRP12, RCSD1, CCDC69, ITM2B
